# rhythmic behavior

Organism: Mus musculus
Source: miEAA, miRPathDB GO Biological process mature

microRNAs (5):
mmu-miR-1a-3p mmu-miR-206-3p mmu-miR-151-3p mmu-miR-378b mmu-miR-463-3p
